# nucleotide-sugar metabolic process

Organism: Homo sapiens
Source: Harmonizome dataset GO Biological Process Annotations 2023
Set type: biological process
Association: gene-biological process associations from curated gene annotations
Measurement: association by literature curation

The cellular chemical reactions and pathways involving nucleotide-sugars, any nucleotide in which the distal phosphoric residue of a nucleoside 5'-diphosphate is in glycosidic linkage with a monosaccharide or monosaccharide derivative. (Gene Ontology, GO_0009225)

Genes (14):
- B4GALNT2 (beta-1,4-N-acetyl-galactosaminyltransferase 2 (SID blood group))
- CMAHP (cytidine monophospho-N-acetylneuraminic acid hydroxylase, pseudogene)
- CSGALNACT1 (chondroitin sulfate N-acetylgalactosaminyltransferase 1)
- ENTPD5 (ectonucleoside triphosphate diphosphohydrolase 5)
- EXTL2 (exostosin like glycosyltransferase 2)
- FUT8 (fucosyltransferase 8)
- GALT (galactose-1-phosphate uridylyltransferase)
- GFPT1 (glutamine--fructose-6-phosphate transaminase 1)
- GFPT2 (glutamine--fructose-6-phosphate transaminase 2)
- GFUS (GDP-L-fucose synthase)
- GMDS (GDP-mannose 4,6-dehydratase)
- PARG (poly(ADP-ribose) glycohydrolase)
- SLC35A3 (solute carrier family 35 member A3)
- UGP2 (UDP-glucose pyrophosphorylase 2)

Link: http://amigo.geneontology.org/amigo/term/GO_0009225
